cell division site
Arabidopsis thaliana, Gene Ontology annotations

The eventual plane of cell division (also known as cell cleavage or cytokinesis) in a dividing cell. In Eukaryotes, the cleavage apparatus, composed of septin structures and the actomyosin contractile ring, forms along this plane, and the mitotic, or meiotic, spindle is aligned perpendicular to the division plane. In bacteria, the cell division site is generally located at mid-cell and is the site at which the cytoskeletal structure, the Z-ring, assembles.

Identifier: GO:0032153
Synonyms: cell division plane
Parent terms: is a cellular anatomical structure
Aspect: cellular component
Evidence codes: IBA biological aspect of ancestor; IDA direct assay

Genes annotated directly (6):
- POK1 (phragmoplast orienting kinesin 1): is active in, IBA
- AT5G15680 (ARM repeat superfamily protein): is active in, IBA
- RANGAP1 (RAN GTPase activating protein 1): is active in, IBA | located in, IDA PMID:19011093
- POK2 (phragmoplast orienting kinesin 2): is active in, IBA | located in, IDA PMID:30002118
- FTSZ1-1 (homolog of bacterial cytokinesis Z-ring protein FTSZ 1-1): is active in, IBA
- EDA35 (temperature sensing protein-like protein): located in, IDA PMID:30484867
